# GO0005921 gap junction

Organism: Rattus norvegicus
Source: miEAA, miRWalk GO mature

microRNAs (1):
rno-miR-1-3p
